Organism: Homo sapiens
Source: Enrichr library Achilles fitness
Set type: genes whose shRNA knockdown changes the fitness of a cancer cell line more than in other lines
Resource: http://www.broadinstitute.org/achilles

Fitness increased (110):
ABAT, ACOT4, ACSL6, ADARB2, ALDH1B1, AMPD3, ARHGAP17, ARID1A, BCLAF1, BLOC1S1-RDH5, BMP7, BPY2, BPY2B, BPY2C, BST1, CDKN1A, CHEK2, CHI3L1, CHRNA4, CSNK1G3, CYP2R1, DDIT4, DIAPH2, ECEL1, EFHB,
EGFR, FBXO11, FDPS, FER, GHSR, GPM6B, GPR142, GPR15, GPRC5C, GTF2A2, GTF2H2, GTF2H2B, GTF2H2C, GTF2H2C_2, GVINP1, HES6, HIBCH, HS3ST3B1, HS6ST2, HSDL2, HTR6, IGSF8, INSM2, IRF9, KCNA6,
KLK11, KLK15, KRTAP10-5, LOC731605, LYPLAL1, MAPK4, MCHR1, MCTP1, MED1, MED14, MED20, MICU1, MINK1, NUDT9, OR2S2, P2RY10, PARP6, PDS5B, PIN1, PIN1P1, PLXNB1, POLN, POLR3G, PPP1R15B, PPP1R1A,
PPT1, PRCC, PRDM5, PRKAR2A, PTGFR, RASA2, RNF181, SEC22C, SLA2, SLC23A1, SMARCA4, SNRPD2, SOX4, SPATA8, SPATS2L, STAT5A, SUB1, TCF3, TEC, TFCP2L1, THBS1, TLE3, TRAFD1, TRAIP, TRIM24,
TRIP11, TTF2, TXNDC17, UGT2B28, ULBP1, VPS28, WNT9B, YME1L1, ZNF227, ZSCAN31

Fitness decreased (175):
ABCB7, ADK, AFF1, ANXA7, AP3S1, ARF4, ARF5, ATOH7, ATP5F1C, ATP5F1D, ATP6V0D2, ATP6V1G2-DDX39B, BATF, BRWD1, CALML4, CALN1, CASP8AP2, CCND3, CD79A, CDC42, CDK18, CENPF, CES1, CLEC3B, COG2,
COL11A1, COPE, COPS5, CPN1, CSE1L, CSF1, CUL3, DCST1, DDX17, DDX39B, DDX52, DHX30, DHX8, DLX6, DNAJA3, DYRK1B, EBNA1BP2, EIF2B3, EIF2S2, EIF3J, EIF4A3, EIF4E, EIF4G1, EIF6, EPRS1,
ERI1, EXOSC8, FMNL1, GATA6, GLRX2, GPR143, GPR174, GPS1, GRIA4, GRIN2B, H2BC3, HCCS, HNF4G, HOXA13, HOXC8, IARS2, INTS12, INTS3, IRF2BPL, IRF6, ISCU, ITGA4, ITGAV, JOSD1, KAT8,
KHDRBS1, KRR1, LMNA, LMNB1, LOC100506859, LRRC74A, LYZL1, MAD2L1, MAN1A1, MAP4K2, MATR3, MBD6, MBNL1, MED30, MEST, MNT, MSL2, MUCL3, MYH9, NAA15, NAA20, NFATC3, NOP16, NTRK3, NUP155,
NUP160, NUP205, NUP54, NUP58, NXF1, OR1G1, PABPN1, PAFAH1B1, PAQR3, PCDHGA5, PDLIM5, PFAS, PHF6, PKD2, PLA2R1, PLPP4, PNLIPRP1, PNP, POLR2B, POLR2G, POLRMT, POM121C, PPFIA3, PPIH, PPP1CB,
PPP1R12A, PRKDC, PRPF6, PSMA4, PSMC2, PSMC5, PSMD11, PSMD12, PSMD8, PSME1, RAD17, RAN, RBMX, RBMXL1, RHPN1, RPS12, RUVBL1, RWDD2A, SBNO1, SCN1B, SCYL3, SEM1, SHLD2, SHLD2P1, SHLD2P3,
SLC33A1, SLC6A10P, SMC1A, SP3, SRP19, SRP9, SRRT, SULT1C4, TAF1A, TAS2R42, TFRC, TMEM126B, TMEM209, TOMM40, TOPBP1, UBQLN4, UHMK1, URI1, VPS13D, YWHAZ, ZC3H18, ZFP64, ZNF234, ZNF497, ZNF773

Gene list: NCIH838-lung
